Organism: Homo sapiens
Source: KEA3, BioGRID 2021 library
Content: binding partners from BioGRID

Interacting proteins (32):
NCK2, ERBB4, SOCS6, PRDM14, RBAK, DOK2, KIT, PIK3R1, HOMEZ, STAP2, CRK, CCDC33, ZNF835, SOCS3, IKZF1, JRK, ZNF792, CBY2, IKZF4, TNS4, ERBB2, DUSP6, CHMP4B, EFHC2, GRB10,
ZNF587, EGFR, MYC, MET, GRB2, ERBB3, CLNK

Kinase: TXK (TXK tyrosine kinase)
